Organism: Homo sapiens
Source: Enrichr library Rare Diseases AutoRIF Gene Lists
Set type: genes associated with a disease
Resource: https://amp.pharm.mssm.edu/geneshot/

Genes (79):
ADRB2, ARFRP1, ARL1, CCND1, CD14, CD36, CD68, CFTR, CLC, EGF, FGF2, FGF21, FOXA2, G6PD, GAPDH, GCK, GIP, GLP1R, GSK3B, HMGN3, HMOX1, HNF1A, HNF1B, IGF1, IGF1R,
IGF2, IGFBP2, IKBKB, INS, IRS2, KLRG1, MAF, MAFA, MIF, MLXIPL, MTOR, MYT1, MYT1L, NEUROG3, NKX6-1, PCNA, PCSK1, PDK1, PDPK1, PDX1, PHKA2, PHKB, PHKG2, POMC, PTF1A,
PTGS2, PTPN1, REN, REPIN1, RIPK2, RSPO1, S100B, SIRT1, SLC12A2, SLC2A1, SLC2A2, SLC2A3, SLC2A4, SLC2A5, SLC37A4, SLC5A2, SNAP23, SREBF1, ST18, STAT3, STAT5B, STK11, SUGT1, TG, TLR2,
TLR4, TNF, UCP2, VAMP4

Gene list: Glut2 deficiency
